Disease: bone marrow disease
Species: Xenopus laevis
Database: Alliance of Genome Resources disease annotations
Description: A hematopoietic system disease that is located in the bone marrow.
Identifier: DOID:4961
Synonyms: bone marrow diseases; bone marrow disorder
Parent terms: is a hematopoietic system disease
Child terms with annotated genes: myelodysplastic/myeloproliferative neoplasm (20); polycythemia (25); Bone Marrow Neoplasms (262); Bone Marrow Failure Disorders (111)
Further genes annotated only to more specific terms: 344
Evidence codes: IEA electronic annotation

Associated genes (3):
- gstp1.L (glutathione S-transferase pi 1 L homeolog): implicated via orthology, IEA based on GSTP1 (Hsa)
- tp53.L (tumor protein p53 L homeolog): marker via orthology, IEA based on TP53 (Hsa)
- tp53.S (tumor protein p53 S homeolog): marker via orthology, IEA based on TP53 (Hsa)
